# hidradenitis

Organism: Homo sapiens
Source: Harmonizome dataset GeneRIF Biological Term Annotations
Set type: biological term
Association: gene-biological term associations from literature-supported statements describing functions of genes
Measurement: association by literature curation

Genes (16):
CYP1A1, IL12B, IL12RB1, IL17A, IL23A, IL2RA, MMP2, NCSTN, NOD2, PGP, PSEN1, PSENEN, S100A8, S100A9, SHH, TNF
